# Cowpox virus CPXV127 protein (gene: CPXV127 CDS)

Organism: Homo sapiens
Source: Enrichr library Virus-Host PPI P-HIPSTer 2020
Set type: human proteins that interact, or are predicted to interact, with a virus or viral protein
Resource: http://phipster.org/

Genes (34):
- SRC (SRC proto-oncogene, non-receptor tyrosine kinase)
- VCP (valosin containing protein)
- MSN (moesin)
- UBC (ubiquitin C)
- RB1 (RB transcriptional corepressor 1)
- RBL2 (RB transcriptional corepressor like 2)
- SUMO1 (small ubiquitin like modifier 1)
- CDK2 (cyclin dependent kinase 2)
- CTNNB1 (catenin beta 1)
- UBD (ubiquitin like modifier D)
- GRB2 (growth factor receptor bound protein 2)
- SUMO2 (small ubiquitin like modifier 2)
- ELAVL1 (ELAV like RNA binding protein 1)
- STAT1 (signal transducer and activator of transcription 1)
- EGFR (epidermal growth factor receptor)
- YWHAQ (tyrosine 3-monooxygenase/tryptophan 5-monooxygenase activation protein theta)
- APP (amyloid beta precursor protein)
- YWHAZ (tyrosine 3-monooxygenase/tryptophan 5-monooxygenase activation protein zeta)
- BRCA1 (BRCA1 DNA repair associated)
- YWHAB (tyrosine 3-monooxygenase/tryptophan 5-monooxygenase activation protein beta)
- RBL1 (RB transcriptional corepressor like 1)
- SFN (stratifin)
- TERF2 (telomeric repeat binding factor 2)
- ATM (ATM serine/threonine kinase)
- YWHAG (tyrosine 3-monooxygenase/tryptophan 5-monooxygenase activation protein gamma)
- SQSTM1 (sequestosome 1)
- RAD23B (RAD23 nucleotide excision repair protein B)
- CSNK2A1 (casein kinase 2 alpha 1)
- YWHAH (tyrosine 3-monooxygenase/tryptophan 5-monooxygenase activation protein eta)
- EZR (ezrin)
- TERF1 (telomeric repeat binding factor 1)
- STAT3 (signal transducer and activator of transcription 3)
- NUDT15 (nudix hydrolase 15)
- YWHAE (tyrosine 3-monooxygenase/tryptophan 5-monooxygenase activation protein epsilon)
